Organism: Mus musculus
Source: MSigDB 2026.2.Mm, GO biological process

Members (11):
- Tram2 (translocating chain-associating membrane protein 2)
- Sec61g (SEC61 translocon subunit gamma)
- Zfand2b (zinc finger, AN1 type domain 2B)
- Sec61a2 (SEC61 translocon subunit alpha 2)
- Sec61b (SEC61 translocon subunit beta)
- Srp54c (signal recognition particle 54C)
- Srp54a (signal recognition particle 54A)
- Sec61a1 (SEC61 translocon subunit alpha 1)
- Tram1l1 (translocation associated membrane protein 1-like 1)
- Tram1 (translocating chain-associating membrane protein 1)
- Srp14 (signal recognition particle 14)

Gene set: GOBP_SRP_DEPENDENT_COTRANSLATIONAL_PROTEIN_TARGETING_TO_MEMBRANE_TRANSLOCATION
SRP-dependent cotranslational protein targeting to membrane, translocation
Exact source: GO:0006616
